# NR2F2_MCF-7_hg19_2

Organism: Homo sapiens
Source: Harmonizome dataset ENCODE Transcription Factor Binding Site Profiles
Set type: transcription factor binding site profile
Association: gene-transcription factor binding site profile associations by binding of transcription factor near transcription start site of gene in cell line
Measurement: transcription factor DNA-binding by ChIP-seq

Genes (1058):
RFESD, TFF1, CREB3L1, COQ8B, NUP62CL, NT5DC3, SSR4P1, MIR1224, PTK6, CBLC, NKAIN3, HNMT, TFF3, RHCG, MAIP1, CCN2, CLCF1, EHD1, GLS, KRTAP2-1, MIR554, MED1, ESRP1, TAF6L, LINS1,
SLFN11, VRK2, GPRC5A, CAPN8, THBS1, MAB21L4, CCDC71, MUC5B, BPIFB1, UAP1, COX5A, IGSF9, PLS1, ZC3HAV1, VAMP5, COQ7, SLX9, SNORA11B, CPA3, TRIP12, RPSA2, PHF14, TMED10, PRPF40A, DNAAF5,
SYF2, AGXT, TBKBP1, MIR4328, GPATCH8, PRPS1, ADGRE5, SELENOI, CAMK2G, CLUH, SERP1, UPF3A, TP53INP1, LINC00112, HUS1, NDUFB9, ZBTB37, PRSS41, BNC1, PKP2, MIR148A, WFIKKN1, IQCK, CYP3A43, FSCN1,
TTI1, CRIP2, MEF2A, PLA2G4F, PCNX4, LPIN1, CACFD1, C11orf71, SYT12, ADGRF3, LINC00111, LRCH4, SACK1H, TSPAN4, TAGLN2, MIR4761, CDK11B, RBL2, CCDC159, ZNF219, TBC1D8B, SH3GL1, PRSS22, CIPC, SEPTIN12,
BABAM2, SHISA9, EXOSC4, SSH3, S100A12, IRF2BPL, ITGB8, CRTC2, ATP5F1E, MRPS11, SUCLG1, TMPRSS11F, FBXO24, NUCB2, ATOX1, SLC35D1, SLC19A2, TMEM229A, HPN, SLC33A2, EBAG9, CLN8, ALS2CL, GPRC5C, TNFRSF12A,
N4BP2, PNISR, RPS10P7, KAZALD1, PRKAR1B, ZNF44, ACADVL, CTNS, GRK2, SNORD114-1, FAM110C, SUN2, BTG1, CCDC148, PREB, GNG5, SHPK, UROS, OSGIN2, UXS1, LOC148709, ZNF141, TARP, EEF1B2, CD9,
HIVEP1, VEZF1, MPHOSPH8, MIR548H2, CD14, LOC113230, MED12L, DHRS3, MGP, ENO3, F7, TIMMDC1, PTP4A2, CTF1, ORAI3, SPTSSB, DIP2A, KLHL20, IL24, ATP5MC3, DDX5, LNP1, FREM2, GOLGA2, REXO4,
GSE1, SETD4, MACC1, PLAC8, GREB1, DAPK2, LINC00482, ACP4, SEMA3B, CTCF, ITSN2, DMPK, TRMT2A, ESYT3, KRT18, DHCR24, EPAS1, TPCN1, KCTD3, MIR762, ZBTB7A, IL38, RANBP1, DNAJC27, SIRT4,
RAB26, TMEM205, UNC13D, PCGF3, ZNF263, MIR4664, BPIFA4P, NOP14-AS1, FKBP4, MB, KIF26A, GABPB1, TFAP2C, DDX11L2, GPR157, RASAL1, CCDC59, RDH16, CYB5R4, RPS6KA1, SIRT1, RAD52, UBE2D1, UBALD2, PPP6R3,
MIR33B, MIR3150B, TDRD5, SLC25A13, BSDC1, ALKBH1, ARMC2, MRPL36, CERS4, PP14571, AGR2, MYO6, LMBRD1, ZDHHC20, KRT19, CPS1, MS4A7, HSPB1, IFT43, CLIC3, PRPF4, NAA50, DCUN1D3, P2RX7, DNAJC5B,
LSS, TPM3, KCNK1, TARS1, KEAP1, GDPD3, CEP95, PA2G4P4, SNX13, WNT1, TEN1-CDK3, NAALADL2, KPNA7, CKS1B, MIR4530, PJA2, ACOX1, GCH1, ZBTB20, CPPED1, IBTK, TNS3, ARPC1B, CSTB, CLDN22,
RARG, PFKM, AFG1L, PRDM10, C18orf63, S100P, MACROD1, MVP, LOC344967, CGN, ZC2HC1C, MIR3150A, MIR4295, RBM47, CNOT9, KLK13, PNLIPRP1, TRAK2, OLMALINC, LOC100288748, C9orf85, MIR1250, TJP1, ZNF446, TEN1,
RNF224, LINC02908, TECPR1, BCL7B, RRBP1, ANXA3, SNORD75, UBE3D, NQO1, TRAPPC14, IDI1, LANCL1, LOC283332, RBBP8NL, GPR107, WWP1, CREBRF, FOXO3, MICOS10-NBL1, TBP, TRAPPC10, CASD1, PABPC4L, MISP, MIR4287,
SARM1, LPIN3, NACA4P, KCNG3, NBN, SRCAP, SELENBP1, RIN2, SLC16A5, IK, S100A14, MIDEAS, MRPL24, PDSS2, PLK2, NR2C1, LOC100133315, LINC01555, RND3, KMT5A, KBTBD2, PRIM1, MRPL4, URB1-DT, MIR365A,
ACOT8, MLLT6, CLDN24, MIR3621, CHKA, ZGPAT, L3HYPDH, CASKIN2, BCL3, TJP2, ABHD17B, ROPN1B, FBXL18, LOC100132735, B4GALT1, IDH1, CAND1, MYORG, FBXO43, AZI2, CLIP1, DCAF4, STS, LOXL4, DYNC1I1,
DEDD, KNOP1, WBP4, PLGRKT, SH2B1, DOK7, AMOTL2, MIR4492, LYSMD4, TP53TG5, SEMA4G, SLC9A8, LOC100289361, KRT7, MYL12B, MYOM1, RANBP17, MIR4708, MIR7-3HG, RHOF, FER1L4, SYT8, H3C8, ITPKC, CDC50B,
ZNF281, IER3, CASP9, USP48, HSPD1, TNFSF15, MPHOSPH10, GABPB1-IT1, LRP10, SGTA, MIR1252, USP9X, MIR3655, MYLK3, MICOS10, SRI, SMAD6, DSCAM-AS1, MYLIP, ATG2A, MIR149, BTBD19, AIFM2, GOT1, SULF2,
FBP1, CLDN4, CARMIL1, CCDC146, SYTL5, LYPD1, FRMD6-AS1, RASA4CP, KRTAP3-1, MGST2, RNF135, ABRACL, GADD45G, ZBTB7B, LINC01547, SZT2, MGAT1, UBR4, SNORD45B, RHBDF1, CTNNA1, FBXL17, CCNT2, ITGB2, TPD52L1,
NHSL1, ABHD2, RAB3D, ACTMAP, RNF139, NR2F6, SIGLEC5, TCAP, AKAP1, CD63, LOC646862, CASTOR1, CSRP1, MIR4472-2, MIR4729, WDR11, IVNS1ABP, PFN1, PHF2, ZNF512B, ISG20, TRIOBP, DOP1B, YEATS4, TTC39A,
SGCA, PAN2, DLX3, ABCC11, C11orf86, MTIF2, ENTPD8, ERLN, DCTPP1, ZNF768, PRSS27, NOL7, EML6, NFXL1, MIR759, ACP3, TRIM25, STC2, MAP1LC3B2, SMARCD2, DNAAF6, PLAUR, HPCAL1, SLC25A45, MYZAP,
LRRC49, SGMS2, CLUL1, BLTP3B, RBKS, TNNT2, NEK2, DKK1, ATP6V1A, EPS8, RPS8, KLHL5, FHOD1, ADPRH, MIR4658, CCN5, ALDH7A1, SNORA17A, BAZ1B, EFNA1, RPPH1, TSEN54, INTS4, SLEAR, GAS5,
PRDM10-DT, CARINH, B3GNT3, SEPTIN9, EPN3, C9orf152, OR4S1, NUDT19, SKIL, LRRD1, ESRP2, PEX2, NSUN5, PARP2, STT3B, MIR203A, DLG4, MLYCD, GDPGP1, WTAP, PLXNB2, CT62, DDIT4, JADE2, ECH1,
MIR661, PUS10, TACSTD2, SMARCA5, RGP1, ID1, SLC25A24, SNORD76, HS6ST2, ARL6IP6, TAF2, MIR324, ADGRG1, GRHL2, CLCN6, WNT9A, ZNF775, RNF223, SACK1A, POLR2L, HEYL, CAMTA2, COBLL1, ZHX1, PSMD7,
APOBEC3H, NAB2, ELF3, PRMT1, MOGAT3, BCAM, NDUFA2, PERP, HSPA4L, SCMH1, METTL25, MIR4669, U2SURP, PDE8A, LY6D, LSMEM1, CTSD, MIR3189, TDRD9, CDKN2D, ZNF764, NIPAL2, USP16, GCOM1, LINC00479,
MRPL23-AS1, FOXA1, ARRDC1-AS1, PRKCH, ITGA3, CIB3, MIR375, MIR99B, PYM1, LOC100505795, CEBPB, ATP6V1B1, SEMA3C, PAK4, CUEDC1, PARD3B, GDF15, LGALS8, CYP1A1, MBTPS1, GAB1, LOC100130264, HDAC7, HES1, TYSND1,
ECI1, ZSWIM3, TLN1, MIR205, TRIQK, SNORA17B, ESR1, DNAH14, CAPS2, RNF208, TMEM120A, SGK3, MIR7-3, IKBKG, ECSIT, DENND4B, VTN, MIR4429, SIRT5, CA2, TMEM105, MCF2L-AS1, PLD1, DUSP23, POLR1G,
IKZF2, ZNF341, SLMO2-ATP5E, DYNLT4, MIR4513, SFXN4, GLG1, MIR3936HG, UBP1, LOC339807, GOLGA4, TYW5, PRR15L, MEST, PHF13, CCDC120, SHC1, SLC20A1, CACNG4, USP37, NRAD1, ATG14, GBA2, MPV17L2, TIMCC,
CRACR2B, PCNA, RNF128, LINC01588, SLC37A3, ARFRP1, OTUD7B, SLC22A5, ASAH1, ABCA12, MRPL11, H2BC10, TRIP10, GOLT1A, SETX, OVOL2, TOMM40, FBXO36, RHOBTB2, DNAJC27-AS1, NEAT1, PRXL2A, NKAPP1, EHMT1, DUS1L,
ADSS1, IL13RA1, CRKL, SALL4, FOXJ3, CDK11A, CIZ1, SMPD1, SRRD, PNMT, MTFR1L, CCDC6, PEX13, ZC3H4, POLD3, CIB1, GCC2, CCND1, CDC26, MIR203B, TNKS2, TANK, SHFL, IST1, ARMH3,
LDLRAD1, TBC1D22A, ZNF433, YIF1B, EPM2A, SERPINA3, LAMB2, LSM14A, ARHGEF6, HSPE1, LOC647323, SLC25A26, TRIM47, FOXK1, IL40, SNORD46, PPP1R13L, PMPCB, DDIT3, MIR4725, SHMT1, PRR7, CEP170B, HPS4, SOX13,
AXDND1, PIGO, ATG4D, THAP10, ETFA, ARL8A, MDC1, BRIP1, TRIM56, ANKRD28, MED8, MCEE, C1orf174, PPP1R15B, ABCB7, RILP, PTGR1, IFRD1, SNORD55, KREMEN1, SLC25A36, B4GALT4, ZNF449, RNF121, MIR365B,
SFXN5, SH3GLB2, CPZ, NCCRP1, DGKQ, MTHFR, ATP11A, ASIC3, ANGPTL1, S100A10, CDC42BPG, MCM3AP-AS1, MOB2, TIPARP-AS1, MIR3935, KLC1, SLC26A1, MREG, DCDC2B, GPR108, HSPE1-MOB4, GUSBP11, MCF2L, GIPR, SCNM1,
SBK3, LOC100130880, OVOL1, TMEM184A, GNG10, PSMB1, ARIH2, PAM16, SCARNA27, SP2, GFER, LOC374443, FCHO2, DRC10, P2RY2, MSANTD4, DOCK11, CITED2, STN1, TIPARP, S100A2, CREB3, MIR4258, ADARB1, INF2,
TNRC6A, UPP1, MDM2, HEBP2, LYSMD1, MIR1229, TMPRSS4, FMO9P, RPH3AL, MIR4756, ZNF853, CD164, LOC100507557, WDR7, LZTS2, PRELID3B, KLK6, ANKRD2, INPP5J, SLC51B, CRIP1, MTRES1, RXFP4, LARP1, TAX1BP1,
PITPNM1, TP53I3, NR2F2, GTSF1L, ITGA2, BSG, PTH1R, MIR4251, CYP4V2, SWI5, FAM3C, TBC1D9, RIN1, HES5, PKD2L2, PRRT1, FLJ42351, BHLHE40, CYP4F8, PGCKA1, TCHHL1, PLEKHA7, PTGR2, MIR4648, KCNMB1,
TUBB2B, ADGRF4, CNOT2, LOC100132781, LYRM1, GIN1, IFNGR2, FZD5, AHNAK, GMNN, ESRRA, DOP1A, ELF4, HABP2, ZNRF1, RAB17, MRPS30, EDN1, SKA1, LINC00313, LOC285627, MIR3193, NDUFS1, PPP1R12B, TRAF5,
VWA3B, EIF2A, SDCBP2, PPM1H, CLIP4, LRATD2, MYL12A, AHCY, CD55, DNM1, UGDH, DTNB, RBM7, FOSL2, SLIRP, RPRD1B, SHPRH, DTNA, TMOD3, LAMP2, TATDN1, C1QTNF6, PKP4, MIR639, PUS1,
MIR4675, LINC00309, S100A11, SENP1, GGA1, DMRT2, SLC11A2, SMARCA1, FGF13, NR2C2, LDHAL6A, FBXL16, MRPL46, CCDC88C, CSRNP1, SPIN1, S100A1, MIR211, LASP1, CFAP61, LATS1, NFATC4, ARIH2OS, CDH24, THEM4,
PDZK1, CYSRT1, SLC45A4, ANXA9, PRLR, BCAS1, MIR3148, SLC25A6, TNS1, TMC8, SERPINB1, DDB2, CFAP45, SEMA4C, ASB7, LOC100130417, CHAF1A, MOCS1, SLC25A4, NFE2L2, ZNF595, RRM2, CST6, CCL15, SIVA1,
LINC00862, ALDH3A2, CDS2, MBD6, JKAMP, ZHX1-C8orf76, MRPS28, BATF, PARL, ELOVL6, IGFBP4, ZHX2, CCDC174, IL4R, GUCA2A, MFAP4, MYADM, PTPRE, ADIRF, ANKRD1, ZNF212, ARNT, LRRC26, NRP1, CCNP,
CHPT1, ECEL1P2, TBX6, GSTO1, SLC46A2, ST6GALNAC4, CDS1, MIR326, AFAP1, IL11RA, STRADB, MIR3175, TASOR2, NDUFS6, PLPP2, FRA10AC1, SLC50A1, GSTP1, URB1, PIP5K1A, KCNE3, HEATR5A, CFAP74, ZNF438, FRS2,
MBL2, CAST, COLEC12, BCL9L, KRTAP3-2, ZKSCAN5, NKX2-8, KRT80, SMIM5, CNDP1, BICDL2, SDHAF1, TRAF4, BCCIP, MIR4734, PARD6B, SNORD74, SNRPA, ZNF718, SEMA4B, GATD3, KCNK15, STK11, BCL7C, FXR1,
RABEP2, ZMAT1, TECR, TOMM70, TRIM45, TEDC1, ZNF165, JUNB
